Organism: Mus musculus
Source: miEAA, miRWalk GO mature

microRNAs (3):
mmu-let-7e mmu-miR-425-5p mmu-let-7e-5p

microRNA set: GO0050829 defense response to gram negative bacterium
